# Vanadium

Organism: Homo sapiens
Source: Harmonizome dataset CTD Gene-Chemical Interactions
Set type: chemical
Association: gene-chemical associations by manual literature curation
Measurement: association by literature curation

Genes (37):
ACO1, ADIPOQ, AHR, AKT1, ARNT, CHAT, CUX1, CXCL8, CYP1A1, CYP1A2, CYP1B1, ETV4, HIF1A, IL10, IL4, IL6, IRF1, LEP, MAPK1, MAPK3, MKI67, MT1A, NDRG1, NEDD9, NQO1,
PCNA, PRKCA, PRKCI, PRKCZ, RPS6KB1, SLC11A2, SLC18A3, STAT3, TNF, TP53, UCP1, USF1

Link: http://ctdbase.org/detail.go?type=chem&acc=D014639
